# 19356222-Table3

Organism: Homo sapiens
Source: Enrichr library GeneSigDB
Set type: gene signatures transcribed from tables of published papers
Resource: https://pubmed.ncbi.nlm.nih.gov/22110038/

Genes (9):
- CA1 (carbonic anhydrase 1)
- CA2 (carbonic anhydrase 2)
- CLDN8 (claudin 8)
- CYP1B1 (cytochrome P450 family 1 subfamily B member 1)
- EGF (epidermal growth factor)
- EGFR (epidermal growth factor receptor)
- MUC2 (mucin 2, oligomeric mucus/gel-forming)
- RARRES1 (retinoic acid receptor responder 1)
- SELE (selectin E)

Study: PMID:19356222
